# GO0031076 embryonic camera type eye development

Organism: Mus musculus
Source: miEAA, miRWalk GO mature

microRNAs (9):
mmu-let-7b-5p, mmu-miR-124-3p, mmu-miR-125b-5p, mmu-miR-26a-5p, mmu-miR-31-5p, mmu-miR-324-5p, mmu-miR-326-3p, mmu-miR-340-5p, mmu-miR-466h-5p
